Organism: Homo sapiens
Source: miEAA, miRTarBase mature

microRNAs (48):
hsa-let-7a-2-3p, hsa-let-7g-3p, hsa-miR-1-5p, hsa-miR-1257, hsa-miR-1825, hsa-miR-196a-3p, hsa-miR-199a-5p, hsa-miR-199b-5p, hsa-miR-2117, hsa-miR-2355-5p, hsa-miR-24-3p, hsa-miR-296-3p, hsa-miR-3122, hsa-miR-3191-5p, hsa-miR-33a-3p, hsa-miR-383-3p, hsa-miR-3913-5p, hsa-miR-3925-3p, hsa-miR-3940-3p, hsa-miR-4252, hsa-miR-4284, hsa-miR-4302, hsa-miR-4452, hsa-miR-450a-1-3p, hsa-miR-4690-3p,
hsa-miR-4712-5p, hsa-miR-4768-5p, hsa-miR-4793-3p, hsa-miR-486-5p, hsa-miR-508-5p, hsa-miR-513b-5p, hsa-miR-5571-5p, hsa-miR-5584-3p, hsa-miR-5685, hsa-miR-6512-3p, hsa-miR-6720-5p, hsa-miR-6809-3p, hsa-miR-6833-3p, hsa-miR-6844, hsa-miR-6845-3p, hsa-miR-6856-3p, hsa-miR-6873-3p, hsa-miR-7152-5p, hsa-miR-766-3p, hsa-miR-770-5p, hsa-miR-7703, hsa-miR-7977, hsa-miR-8068

microRNA set: ZNF286B
